Organism: Mus musculus
Source: Alliance of Genome Resources curated wild-type expression
Aspect: anatomical structure

Genes expressed here (102):
- Yes1 (YES proto-oncogene 1, Src family tyrosine kinase): (TS13, immunohistochemistry)
- Hes1 (hes family bHLH transcription factor 1): (TS11, RNA in situ) PMID:8892234; (TS11, RNA in situ) PMID:16766699; 1 more
- Nck2 (non-catalytic region of tyrosine kinase adaptor protein 2): (TS13, knock-in reporter) PMID:12808099
- Efna3 (ephrin A3): (TS11, RNA in situ) PMID:16466970; (TS13, RNA in situ) PMID:16466970; 1 more
- Sox2 (SRY (sex determining region Y)-box 2): (TS13, RNA in situ) PMID:16598713; (TS13, RNA in situ) PMID:21331042; 1 more
- Rax (retina and anterior neural fold homeobox): (TS12, RNA in situ) PMID:10837133
- Zic5 (zinc finger protein of the cerebellum 5): (TS11, RNA in situ) PMID:11044622
- Msx3 (msh homeobox 3): (TS12, RNA in situ) PMID:8861099
- Wnt3a (WNT family member 3A): (TS13, RNA in situ) PMID:21331042
- Hes3 (hes family bHLH transcription factor 3): (TS11, RNA in situ) PMID:9152013; (TS11, RNA in situ) PMID:16766699; 1 more
- Smad2 (SMAD family member 2): (TS13, immunohistochemistry) PMID:12799085
- Epha4 (Eph receptor A4): (TS12, RNA in situ) PMID:1295734
- Foxa2 (forkhead box A2): (TS13, RNA in situ) PMID:9216996; (TS13, RNA in situ) PMID:9118802; 4 more
- Gli1 (GLI-Kruppel family member GLI1): (TS13, RNA in situ) PMID:9118802; (TS13, RNA in situ) PMID:9216996
- Msx1 (msh homeobox 1): (TS12, RNA in situ) PMID:9006062
- Tcf7l2 (transcription factor 7 like 2, T cell specific, HMG box): (TS13, RNA in situ) PMID:9784592
- Nav2 (neuron navigator 2): (TS13, RNA in situ) PMID:15158073
- Src (src proto-oncogene, non-receptor tyrosine kinase): (TS13, immunohistochemistry)
- Msi1 (musashi RNA-binding protein 1): (TS13, immunohistochemistry) PMID:8660864
- Hoxb4 (homeobox B4): (TS12, RNA in situ) PMID:2571936
- Tfap2a (transcription factor AP-2, alpha): (TS12, RNA in situ) PMID:9006062
- Sox3 (SRY (sex determining region Y)-box 3): (TS13, RNA in situ) PMID:21331042
- Prtg (protogenin): (TS13, RNA in situ) PMID:16881056
- Lck (lck proto-oncogene, Src family tyrosine kinase): (TS13, immunohistochemistry)
- Cdh11 (cadherin 11): (TS12, RNA in situ) PMID:7750650; (TS11, RNA in situ) PMID:7750650
- Hoxb3 (homeobox B3): (TS12, RNA in situ) PMID:2571936
- Tle4 (transducin-like enhancer of split 4): (TS14, RNA in situ) PMID:8892234; (TS12, RNA in situ) PMID:8892234
- Aldh1a2 (aldehyde dehydrogenase family 1, subfamily A2): (TS14, RNA in situ) PMID:10837133; (TS13, RNA in situ) PMID:10837133
- Rdx (radixin): (TS13, immunohistochemistry) PMID:17507402
- Hes6 (hairy and enhancer of split 6): (TS14, RNA in situ) PMID:10906477
- Olfm1 (olfactomedin 1): (TS11, RNA in situ) PMID:12385760; (TS12, RNA in situ) PMID:12385760
- Ahnak (AHNAK nucleoprotein): (TS14, immunohistochemistry) PMID:14516657
- Hck (Hck proto-oncogene, Src family tyrosine kinase): (TS13, immunohistochemistry)
- Myh10 (myosin, heavy polypeptide 10, non-muscle): (TS13, immunohistochemistry) PMID:17507402
- Tle3 (transducin-like enhancer of split 3): (TS12, RNA in situ) PMID:8892234
- Cdh2 (cadherin 2): (TS13, immunohistochemistry) PMID:17507402; (TS12, RNA in situ) PMID:7750650
- Shisa2 (shisa family member 2): (TS11, RNA in situ) PMID:16773659
- Hesx1 (homeobox gene expressed in ES cells): (TS12, RNA in situ) PMID:10529425; (TS13, RNA in situ) PMID:10409502; 1 more
- Sall1 (spalt like transcription factor 1): (TS13, RNA in situ) PMID:14613977
- Lyn (Lyn proto-oncogene, Src family tyrosine kinase): (TS13, immunohistochemistry)
- Cyp26a1 (cytochrome P450, family 26, subfamily a, polypeptide 1): (TS13, RNA in situ) PMID:9250660; (TS13, RNA in situ) PMID:11520679
- Dvl3 (dishevelled segment polarity protein 3): (TS13, RNA in situ) PMID:8922524
- Etv4 (ets variant 4): (TS14, RNA in situ) PMID:11578874
- Gbx1 (gastrulation brain homeobox 1): (TS13, RNA in situ) PMID:12799077; (TS12, RNA in situ) PMID:12799077; 1 more
- Acvr2b (activin receptor IIB): (TS11, RNA in situ) PMID:7748787
- Otx2 (orthodenticle homeobox 2): (TS11, RNA in situ) PMID:7607086
- Mafb (MAF bZIP transcription factor B): (TS11, RNA in situ) PMID:9895323
- Arid1b (AT-rich interaction domain 1B): (TS13, RNA in situ) PMID:21647563
- Chrdl1 (chordin-like 1): (TS11, RNA in situ) PMID:11118896
- Tjp2 (tight junction protein 2): (TS13, immunohistochemistry) PMID:17507402
- Ctnnb1 (catenin beta 1): (TS14, immunohistochemistry) PMID:28607062
- Lrrtm3 (leucine rich repeat transmembrane neuronal 3): (TS12, RNA in situ) PMID:16860615
- Bmp7 (bone morphogenetic protein 7): (TS12, RNA in situ) PMID:9006062
- Foxg1 (forkhead box G1): (TS12, RNA in situ) PMID:9226442
- Etv5 (ets variant 5): (TS14, RNA in situ) PMID:11578874
- Dmd (dystrophin, muscular dystrophy): (TS13, knock-in reporter) PMID:9626497
- Sp5 (trans-acting transcription factor 5): (TS13, RNA in situ) PMID:11231070
- Hoxb1 (homeobox B1): (TS12, RNA in situ) PMID:2571936; (TS13, RNA in situ) PMID:1983472
- Ezr (ezrin): (TS13, immunohistochemistry) PMID:17507402
- Hoxc9 (homeobox C9): (TS14, RNA in situ) PMID:1723949
- Tenm4 (teneurin transmembrane protein 4): (TS11, RNA in situ) PMID:12915301
- Zfp503 (zinc finger protein 503): (TS13, RNA in situ) PMID:18351672
- Myl9 (myosin, light polypeptide 9, regulatory): (TS14, immunohistochemistry) PMID:28607062
- Six3 (sine oculis-related homeobox 3): (TS13, RNA in situ) PMID:10409502; (TS12, RNA in situ) PMID:9449667
- Vangl2 (VANGL planar cell polarity 2): (TS11, RNA in situ) PMID:11431695; (TS12, RNA in situ) PMID:11431695; 1 more
- Ptch1 (patched 1): (TS12, RNA in situ) PMID:11973281; (TS14, RNA in situ) PMID:11973281
- Tenm3 (teneurin transmembrane protein 3): (TS11, RNA in situ) PMID:12915301
- Dlx5 (distal-less homeobox 5): (TS13, RNA in situ) PMID:30889190; (TS12, RNA in situ) PMID:9763476
- Pou5f1 (POU domain, class 5, transcription factor 1): (TS13, immunohistochemistry) PMID:20646110
- Fgfr1 (fibroblast growth factor receptor 1): (TS11, RNA in situ) PMID:1321062
- Blk (Blk proto-oncogene, Src family tyrosine kinase): (TS13, immunohistochemistry)
- Sfrp1 (secreted frizzled-related protein 1): (TS12, knock-in reporter) PMID:18371946
- Hoxc8 (homeobox C8): (TS13, RNA in situ) PMID:15674821
- Tgfb2 (transforming growth factor, beta 2): (TS13, RNA in situ) PMID:1373953
- Epha2 (Eph receptor A2): (TS14, immunohistochemistry) PMID:8183555; (TS12, RNA in situ) PMID:7947319
- Col2a1 (collagen, type II, alpha 1): (TS11, immunohistochemistry) PMID:20730911
- Arl6 (ADP-ribosylation factor-like 6): (TS13, RNA in situ) PMID:16172987
- Arid1a (AT-rich interaction domain 1A): (TS13, RNA in situ) PMID:21647563
- Gpc4 (glypican 4): (TS12, RNA in situ) PMID:15830372; (TS13, RNA in situ) PMID:15830372
- Ncam1 (neural cell adhesion molecule 1): (TS12, RNA in situ) PMID:8330525; (TS13, immunohistochemistry) PMID:8330525; 3 more
- Msn (moesin): (TS13, immunohistochemistry) PMID:17507402
- Fyn (Fyn proto-oncogene, Src family tyrosine kinase): (TS13, immunohistochemistry)
- Dnajb6 (DnaJ heat shock protein family (Hsp40) member B6): (TS13, knock-in reporter) PMID:19777589
- Gli3 (GLI-Kruppel family member GLI3): (TS13, RNA in situ) PMID:12435361; (TS13, RNA in situ) PMID:9216996; 1 more
- Pals1 (protein associated with LIN7 1, MAGUK family member): (TS13, immunohistochemistry) PMID:17507402
- Zeb1 (zinc finger E-box binding homeobox 1): (TS11, knock-in reporter) PMID:16598713; (TS13, knock-in reporter) PMID:16598713; 1 more
- Mcc (mutated in colorectal cancers): (TS13, knock-in reporter) PMID:22016184
- Egr2 (early growth response 2): (TS13, RNA in situ) PMID:9636176
- Rarg (retinoic acid receptor, gamma): (TS14, RNA in situ) PMID:12486767
- Fgf8 (fibroblast growth factor 8): (TS12, RNA in situ) PMID:9226442; (TS13, RNA in situ) PMID:15830372; 2 more
- Zfp703 (zinc finger protein 703): (TS11, RNA in situ) PMID:27090637
- T (brachyury, T-box transcription factor T): (TS13, immunohistochemistry) PMID:8293872
- Pax6 (paired box 6): (TS13, RNA in situ) PMID:12888219
- Gli2 (GLI-Kruppel family member GLI2): (TS13, RNA in situ) PMID:9216996; (TS13, RNA in situ) PMID:9118802
- Cdx2 (caudal type homeobox 2): (TS14, immunohistochemistry) PMID:8573715
- Dixdc1 (DIX domain containing 1): (TS12, RNA in situ) PMID:16378754
- Zfp423 (zinc finger protein 423): (TS11, RNA in situ) PMID:15048087
- Ran (RAN, member RAS oncogene family): (TS11, RNA in situ) PMID:11900983
- Shh (sonic hedgehog signaling molecule): (TS13, RNA in situ) PMID:11973281; (TS13, RNA in situ) PMID:8575293
- Fgr (FGR proto-oncogene, Src family tyrosine kinase): (TS13, immunohistochemistry)
- Zic3 (zinc finger protein of the cerebellum 3): (TS11, RNA in situ) PMID:15261827; (TS12, RNA in situ) PMID:15261827
- Sox1 (SRY (sex determining region Y)-box 1): (TS11, immunohistochemistry) PMID:9550729; (TS11, RNA in situ) PMID:10446282; 2 more

Further genes annotated to more specific terms (55):
Hoxb7, Tcf12, Spint2, Nr5a1, Qki, Hmgb1, Boc, Sfn, Lztr1, Foxa1, Gadd45g, Cdon, Gjc1, Ppt1, Hoxb5, Vangl1, Gbx2, Fzd3, Hoxb9, Foxd3, Frat1, Cdh1, Pax3, Rbp1, Rhbdl3,
Ptk7, Gja1, Nog, Tal1, Snai1, Hoxb8, Erbb3, Tfap2c, Nkx1-2, Dach1, Sox9, Hsd17b12, Htr2b, Gdf11, Uchl3, Epor, Nes, Zic2, Hoxb6, Myh9, Crabp1, Snrk, Pdgfra, Trim71, Tsc22d1,
Sox10, Adh7, Nrp2, Or52e19b, Pou2f1

Structure: future spinal cord neural plate
Identifier: EMAPA:16095
Parent terms: is a neural plate; part of future spinal cord
Child terms with annotated genes: future spinal cord neural fold (81)
